GO term: Arp2/3 protein complex
Species: Homo sapiens
Database: Gene Ontology annotations
Description: A stable protein complex that contains two actin-related proteins, Arp2 and Arp3, and five novel proteins (ARPC1-5), and functions in the nucleation of branched actin filaments.
Identifier: GO:0005885
Parent terms: is a protein-containing complex; part of actin cytoskeleton
Aspect: cellular component
Evidence codes: IBA biological aspect of ancestor; IDA direct assay; IEA electronic annotation; IPI physical interaction; ISS sequence or structural similarity; TAS traceable author statement

Genes annotated directly (9):
- ARPC3 (actin related protein 2/3 complex subunit 3): part of, IDA PMID:11741539; IPI PMID:26655834; TAS PMID:9230079; IEA; 1 more
- ARPC1B (actin related protein 2/3 complex subunit 1B): part of, IDA PMID:11741539; IPI PMID:26655834; TAS PMID:9230079; IEA; 1 more
- ARPC5 (actin related protein 2/3 complex subunit 5): part of, IDA PMID:11741539; IPI PMID:26655834; TAS PMID:9230079; IEA; 1 more
- ACTR3 (actin related protein 3): part of, IDA PMID:11741539; IDA PMID:17220302; IPI PMID:26655834; TAS PMID:9230079; 1 more
- ARPC4 (actin related protein 2/3 complex subunit 4): part of, IDA PMID:11162547; IDA PMID:11741539; IPI PMID:26655834; TAS PMID:9230079; 2 more
- ACTR2 (actin related protein 2): part of, IDA PMID:11741539; IDA PMID:17220302; IPI PMID:26655834; TAS PMID:9230079; 1 more
- ARPC5L (actin related protein 2/3 complex subunit 5 like): part of, IPI PMID:26655834; IEA; IBA
- ARPC1A (actin related protein 2/3 complex subunit 1A): part of, IPI PMID:26655834; IEA; ISS; IBA
- ARPC2 (actin related protein 2/3 complex subunit 2): part of, IDA PMID:11741539; IPI PMID:26655834; TAS PMID:9230079; IEA; 1 more
